# 3,3'-DIMETHOXYBENZIDINE

Organism: Homo sapiens
Source: DSigDB
Evidence: ChEMBL activity

Targets (3):
- BAZ2B (bromodomain adjacent to zinc finger domain 2B): Potency 50118.7 nM
- CYP3A4 (cytochrome P450 family 3 subfamily A member 4): Potency 12589.3 nM
- HSD17B10 (hydroxysteroid 17-beta dehydrogenase 10): Potency 31622.8 nM
